SYNE4 (Homo sapiens): relations recorded in MSigDB transcription factor motif sets

SYNE4 has its expression controlled by FOXJ1; HNF1A.